Organism: Mus musculus
Source: miEAA, GO Annotations indirect mature

microRNAs (3):
mmu-miR-155-5p, mmu-miR-15a-5p, mmu-miR-541-5p

microRNA set: regulation of odontoblast differentiation (GO:1901329)
